X-linked progressive cerebellar ataxia
Homo sapiens, Orphanet rare diseases and associated genes

A rare X-linked cerebellar ataxia, characterized by a combination of upper and lower motor neuron signs, with an age of onset in the first or second decade, slow progression, and normal intelligence. Typical features of cerebellar dysfunction include gait and limb ataxia, intention tremor, dysmetria, dysdiadochokinesia, dysarthria, nystagmus, and hyperreflexia. Further phenotypic features are pes cavus, scoliosis, muscle atrophy, and peripheral sensory and motor nerve abnormalities.

Identifier: ORPHA:1175
Parent terms: is a X-linked cerebellar ataxia; is a Rare syndromic intellectual disability without multiple congenital anomalies/dysmorphic syndrome

Associated genes (1):
- GJB1 (gap junction protein beta 1): disease-causing germline mutation(s), PMID:23773993
